# Lactosylceramide (d18:1/26:1(17Z))

Organism: Homo sapiens
Source: Harmonizome dataset HMDB Metabolites of Enzymes
Set type: metabolite
Association: protein-metabolite associations by manual literature curation
Measurement: association by literature curation

Genes (69):
PIGW ACER1 B4GALT6 GPAA1 PIGS SMPD3 PIGN PIGY PIGX CERT1 PIGP CD1A PIGB B3GNT5 PIGL GBA1 KLRB1 PLEKHA8P1 PIGK CERS1 NEU1 PIGC PIGU ABCA7 PIGG
ASAH1 UGCG HEXB CD1E SMPD4 PIGF ACER2 ENPP7 PIGO ASAH2B GLB1 CPTP B4GALNT1 GBGT1 PIGZ GALC CERS5 SMPD2 GBA2 HEXA GLA ST3GAL5 PIGH LBP GLTP
B3GALT5 PIGV NPC2 GLTPD2 LCT CD1D PLEKHA8 PIGA NEU2 ASAH2 CD1B PIGM CD1C NEU4 GM2A PIGT SMPD1 A4GALT PIGQ

Link: http://www.hmdb.ca/metabolites/HMDB04873
